Organism: Rattus norvegicus
Source: Gene Ontology annotations
Aspect: biological process
Evidence codes: IEA electronic annotation; ISO sequence orthology; ISS sequence or structural similarity

Genes annotated directly (3):
- Cdk9 (cyclin-dependent kinase 9): involved in, ISS; ISO
- Sirt6 (sirtuin 6): involved in, IEA; ISO
- Vrk1 (VRK serine/threonine kinase 1): involved in, IEA; ISO

GO term: positive regulation of protein localization to chromatin
Any process that activates or increases the frequency, rate or extent of protein localization to chromatin.
Identifier: GO:0120187
Synonyms: positive regulation of protein localisation to chromatin
Parent terms: is a positive regulation of protein localization; is a regulation of protein localization to chromatin
Regulates: positively regulates protein localization to chromatin
